LTF (lactotransferrin)
Homo sapiens, ChEA3 tissue library, pancreas

Content: genes co-expressed with the factor in samples of this tissue

Co-expressed genes (300):
HLA-DOA IGHM MADCAM1 CR2 HLA-DQB1 HLA-DRB1 CXCL13 CD74 SPIB TYMP NGFR KLHDC7B APLNR CD79A HLA-DRB5 EXOC3L4 RP11-481L19.3 C4A NAPSB SPARCL1 CIMAP1B RP11-715G15.2 CDHR4 NLRC5 CIITA
RP11-1166P10.8 CCL19 C1R CCDC17 IL17REL CSF2RB ARHGAP45 NOS3 RAMP3 HLA-DMA HLA-DPA1 TBC1D10C HLA-DRA TUBA4B ELN EXOC3L2 SBNO2 HLA-F VWF ADRA2A ACVRL1 ITGAX SFRP4 RTEL1-TNFRSF6B IGHV3OR16-13
ABCA7 ACKR1 SOX8 PAPLN UBA7 FCRLA MMP25 PLD4 RHOT2 TRAF1 ZNF276 RP11-402J7.2 C1S TMEM119 ADAMTS14 IL4I1 TMC8 PARP10 TSC2 TRAJ37 TYK2 HLA-J OGFR TNFRSF14 CD4
VPS9D1 CD19 APOBR DMPK CX3CL1 KANK2 EME2 TMEM259 MC1R PIP5K1C RASAL3 IGHD GSDMD FGD2 ITGAL ITGB7 MMP9 PLA2G2D ACAP3 IGHV3-21 AQP1 TMC6 KCNH3 RP11-1212A22.1 CCDC88B
MAPK8IP3 SLAMF8 SCO2 DUOX1 LILRB1 FCMR LRRC56 C6 ZMIZ2 CPXM2 PDCD1 HEXD WDR90 HLA-DOB TUBGCP6 NFKB2 LGALS9 HLA-DMB TRPV4 A2M SUN2 STING1 IGLJ2 CD79B TNXB
HLA-DRB4 MYLK OLFML2B PTPN7 DHX58 MICALL2 ARHGAP4 GAS2L2 IGHV3-23 SH3GLB2 FBXO32 C1QTNF5 ARHGEF1 IGHV3-33 TRBV5-5 CORO1A ABHD17A CDH5 TNFAIP2 TRAJ42 SEMA3G ACSS1 DGKQ DNASE1L2 MS4A1
ENTPD1 CTBP1 DTX1 EMILIN1 PCSK7 PIGQ ARFGAP1 RUFY4 ROBO4 ADGRA2 CTDSP1 TIE1 ITGB2 TRADD ENG RPEP1 KANK3 MVP TSPAN11 PML IRF1 SIGLEC1 SOD3 ACAP1 RASGRP2
LIME1 SLC12A7 RGS1 CFAP157 ARHGEF40 RRAD PACS2 FBLN2 TCIRG1 SIPA1 NFIA SLCO2A1 RP11-481L19.2 SEPTIN1 SCARF1 SIN3B LPP CD22 PRELP CXCL9 PPP1R12B IRAG1 TNK2 COL14A1 TRAJ2
RGS14 TRPM2 OSBPL5 GRAMD1A IL4R SPPL2B EML3 WDR81 ZBTB47 HLA-K USP20 STK11 BTN3A1 MAN2C1 TNFRSF25 MAU2 MAMDC4 MYO9B CYS1 SGSM3 RP11-514P8.6 XAF1 TEKTIP1 TSHZ2 SPSB3
COMP LZTR1 AC255361.1 CHD3 MAP3K6 ATG16L2 RPL32P1 TNS2 HLA-E FES ACE ZFYVE28 PKD1P5 SH2B1 TNS1 TAPBPL TMT1A MT-CYB SYNPO2 JAK3 CYBC1 FBXW5 H6PD PFKL ITGAM
MXRA8 HDAC7 C1orf159 FCSK ARFRP1 CILP CFAP410 SEMA4C MT-ND5 IGF1 LLNLF-173C4.1 NOD1 MAP4K1 GGT5 SHFL PDLIM7 LMF2 RNF31 GMIP CLCN7 PPP1R12C TEPSIN HIC1 MAPK15 PKD1
NPEPL1 GNAI2 MIB2 SLC15A3 C1RL RNF166 SCN4B FZR1 SNED1 CD6 DGKZ PKD1P6 CLEC14A FBXL8 STAT5A IRF5 HDAC10 E4F1 RASSF7 CAPN10 CROCC TMPRSS3 SYTL1 FAM193B FMNL1
